# phospholipid transfer activity

Organism: Arabidopsis thaliana
Source: Gene Ontology annotations
Aspect: molecular function
Evidence codes: IBA biological aspect of ancestor; IEA electronic annotation

Removes a phospholipid from a membrane or a monolayer lipid particle, transports it through the aqueous phase while protected in a hydrophobic pocket, and brings it to an acceptor membrane or lipid particle.

Genes annotated directly (2):
- AT4G39670 (Glycolipid transfer protein (GLTP) family protein): enables, IEA
- ACD11 (Glycolipid transfer protein (GLTP) family protein): enables, IEA

Genes annotated directly: enables, IBA (4):
ABCI13 AT4G17140 AT3G50380 AT5G24740

Further genes annotated to more specific terms (4):
GLTP3, AT5G13070, GLTP1, GLTP2

Identifier: GO:0120014
Synonyms: phospholipid carrier activity
Parent terms: is a lipid transfer activity
Child terms with annotated genes: sphingomyelin transfer activity (1); ceramide 1-phosphate transfer activity (5); phosphatidic acid transfer activity (1)
